# taste bud

Organism: Danio rerio
Source: FishEnrichr library Anatomy GeneRIF Predicted zscore
Set type: genes predicted for the term from their co-expression with genes already linked to it

Genes (51):
akap12b amotl2a anln ccnd1 cdh1 chd7 ctcf cyp26a1 ddx39ab dvl2 ehd1b epb41l5 epcam etv4 fbl fgf3 foxa3 fzd7b gpc4 grhl3 gsc has2 hdac1 ism1 itga5
kif11 metap2b mtrex mych nanog noto plxnb2a.1 pou5f3 rab8a rac1a rbmx sec61a1a smarca4a snai1a sox11b stm tbx16 tbxta tdgf1 tjp3 uhrf1 vangl2 vgll4l wdr81 wnt8a
znf574
